Organism: Xenopus tropicalis
Source: Alliance of Genome Resources disease annotations
Evidence codes: IEA electronic annotation

Associated genes (1):
- proc (protein C, inactivator of coagulation factors Va and VIIIa): implicated via orthology, IEA based on PROC (Hsa)

Disease: placental abruption
A placenta disease that is characterized by separation of the placental lining from the uterus of the mother.
Identifier: DOID:9667
Synonyms: abruptio placenta; abruptio placentae; placental abruptions
Parent terms: is a placenta disease; is a Obstetric Labor Complications
